# mmu-miR-125b-5p

Organism: Mus musculus
Source: Enrichr library miRTarBase 2017
Set type: experimentally supported targets of a microRNA
Resource: http://mirtarbase.mbc.nctu.edu.tw/

Genes (48):
Abtb1, Ajuba, Antxr2, Apln, Arid3a, Arid3b, Bak1, Bmf, C15ORF62, Cbfb, Ddx19b, Dqx1, Dus1l, Entpd4, Foxk1, Hif1an, Igf2, Il1rn, Jmy, Jun, Jund, Klf13, Lars2, Lin28a, Madd,
Map2k7, Mgat4a, Mtf1, Ppp1ca, Ppt2, Prkra, Rabl6, Rhebl1, Rybp, Smo, Snai1, Snrnp40, Stat1, Stat3, Suv39h1, Tnf, Tor2a, Trim71, Tspan12, Vps4b, Vsir, Wdr25, Zfp385a
